Relations of Homo sapiens FEZF2 in MSigDB transcription factor motif sets, through Pathway Commons

FEZF2 has its expression controlled by ALX1; AR; ATF3; ATP12A; CEBPD; DBP; ELK1; FOXA1; FOXA2; FOXD3; FOXJ1; FOXQ1; GATA1; HNF1A; HNF4A; HOXA4; HOXA5; HOXA9; IRF1; JUN; LEF1; MAF; MAZ; MEF2A; MEIS1.
FEZF2 has its expression controlled by MTF1; MYB; MYOD1; MYOG; NF1; NKX2-1; NR1H4; PAX3; PAX4; PAX8; PDX1; PITX2; POU2F1; POU3F2; POU6F1; PRRX2; REPIN1; SREBF1; TCF3; TLX2; TRAF4; VSX1; ZEB1.